Organism: Homo sapiens
Source: MSigDB 2026.2.Hs, GO biological process

Members (6):
SLC30A10, SLC11A1, ATP2C1, SLC39A8, SLC11A2, SLC39A14

Set: GOBP_MANGANESE_ION_HOMEOSTASIS
manganese ion homeostasis
Exact source: GO:0055071
